GO term: nuclear pore complex assembly
Species: Xenopus tropicalis
Database: Gene Ontology annotations
Description: The aggregation, arrangement and bonding together of a set of components to form a nuclear pore complex.
Identifier: GO:0051292
Synonyms: NPC assembly; nuclear pore assembly; nuclear pore biogenesis; nuclear pore biosynthesis; nuclear pore complex biogenesis; nuclear pore complex biosynthesis
Parent terms: is a nuclear pore organization; is a pore complex assembly
Aspect: biological process
Evidence codes: ISS sequence or structural similarity

Genes annotated directly (1):
- nup93 (nucleoporin 93kDa): acts upstream of or within, ISS
